microRNA set: Pkm
Species: Mus musculus
Database: miEAA, NPInter mature

microRNAs (2):
mmu-miR-122-5p mmu-miR-6240
